Set: Non-odorant GPCRs(Mus musculus)
Species: Mus musculus (genes given as human orthologs)
Database: Harmonizome dataset WikiPathways Pathways 2014
Link: http://www.wikipathways.org/instance/WP1396_r69993
Set type: pathway

Genes (256):
ACKR1, ACKR2, ACKR3, ADCYAP1R1, ADGRB1, ADGRB2, ADGRB3, ADGRE1, ADGRE5, ADGRG1, ADGRG2, ADGRL1, ADGRL2, ADGRL3, ADGRL4, ADORA1, ADORA2A, ADORA2B, ADORA3, ADRA1A, ADRA1B, ADRA1D, ADRA2A, ADRA2B, ADRA2C,
ADRB1, ADRB2, ADRB3, AGTR1, AGTR2, APLNR, AVPR1A, AVPR1B, AVPR2, BDKRB1, BDKRB2, C3AR1, C5AR1, C5AR2, CALCR, CALCRL, CASR, CCKAR, CCKBR, CCR1, CCR10, CCR2, CCR3, CCR4, CCR6,
CCR7, CCR8, CCR9, CCRL2, CELSR1, CELSR2, CELSR3, CHRM1, CHRM2, CHRM3, CHRM4, CHRM5, CNR1, CNR2, CRHR1, CRHR2, CX3CR1, CXCR1, CXCR2, CXCR3, CXCR4, CXCR5, CXCR6, CYSLTR1, CYSLTR2,
DRD1, DRD2, DRD3, DRD4, DRD5, EDNRA, EDNRB, F2R, F2RL1, F2RL2, F2RL3, FFAR1, FFAR2, FFAR3, FFAR4, FPR1, FSHR, FZD1, FZD2, FZD3, FZD4, FZD5, FZD6, FZD7, FZD8,
FZD9, GABBR1, GABBR2, GALR1, GALR2, GCGR, GHRHR, GHSR, GIPR, GLP1R, GLP2R, GNRHR, GPBAR1, GPER1, GPR119, GPR132, GPR143, GPR15, GPR17, GPR174, GPR18, GPR50, GPR6, GPR65, GPR68,
GPRC5A, GPRC5B, GPRC5D, GPRC6A, GRM1, GRM2, GRM3, GRM4, GRM5, GRM6, GRM7, GRM8, GRPR, HCAR2, HCRTR1, HCRTR2, HRH1, HRH2, HRH3, HRH4, HTR1A, HTR1B, HTR1D, HTR1F, HTR2A,
HTR2B, HTR2C, HTR4, HTR5A, HTR6, HTR7, KISS1R, LHCGR, LPAR1, LPAR2, LPAR3, LPAR4, LPAR5, LPAR6, LTB4R, LTB4R2, MAS1, MC1R, MC2R, MC3R, MC4R, MC5R, MCHR1, MRGPRD, MTNR1A,
MTNR1B, NMBR, NMUR1, NMUR2, NPBWR1, NPFFR2, NPSR1, NPY1R, NPY2R, NPY5R, NTSR1, NTSR2, OPN3, OPN4, OPN5, OPRD1, OPRK1, OPRM1, OXGR1, OXTR, P2RY1, P2RY10, P2RY12, P2RY13, P2RY14,
P2RY2, P2RY4, P2RY6, PRLHR, PROKR1, PROKR2, PTAFR, PTGDR, PTGER1, PTGER2, PTGER3, PTGER4, PTGFR, PTGIR, PTH1R, PTH2R, QRFPR, RGR, RRH, RXFP1, RXFP2, RXFP3, RXFP4, S1PR1, S1PR2,
S1PR3, S1PR4, S1PR5, SCTR, SMO, SSTR1, SSTR2, SSTR3, SSTR4, SSTR5, SUCNR1, TAAR1, TACR1, TACR2, TACR3, TAS2R1, TAS2R13, TAS2R14, TAS2R16, TAS2R3, TAS2R4, TAS2R40, TAS2R41, TAS2R7, TBXA2R,
TRHR, TSHR, UTS2R, VIPR1, VIPR2, XCR1
